glutamate formiminotransferase deficiency
Rattus norvegicus, Rat Genome Database disease ontology annotations

A vitamin metabolic disorder characterized by elevated formiminoglutamate in urine and plasma and variable intellectual, developmental, and hematological phenotypes that has material basis in homozygous or compound heterozygous mutation in the FTCD gene on chromosome 21q22.3.

Identifier: DOID:0111679
Synonyms: Arakawa syndrome 1; FIGLUria; FIGLU-Uria; formiminoglutamic acidemia; formiminoglutamic aciduria; formiminoglutamicaciduria (FIGLU-uria)
Parent terms: is a vitamin metabolic disorder; is a autosomal recessive disease
Evidence codes: ISO sequence orthology

Genes annotated directly (2):
- Col6a2 (collagen type VI alpha 2 chain): ISO from ClinVar PMID:25741868
- Ftcd (formimidoyltransferase cyclodeaminase): ISO from CTD; ISO from OMIM; ISO from ClinVar PMID:12815595
